Organism: Homo sapiens
Source: GenCC gene-disease validity submissions

Genes (1):
- PRF1 (perforin 1): limited (unknown, Labcorp Genetics (formerly Invitae)) PMID:16791263 PMID:21936944

Disease: lymphoma, non-Hodgkin, familial
Identifier: MONDO:0011508
